L-aspartate biosynthetic process
Drosophila melanogaster, Gene Ontology annotations

The chemical reactions and pathways resulting in the formation of aspartate, the anion derived from aspartic acid, 2-aminobutanedioic acid.

Identifier: GO:0006532
Synonyms: aspartate anabolism; aspartate biosynthesis; aspartate formation; aspartate synthesis
Parent terms: is a aspartate metabolic process; is a aspartate family amino acid biosynthetic process; is a dicarboxylic acid biosynthetic process
Aspect: biological process
Evidence codes: IBA biological aspect of ancestor; ISS sequence or structural similarity

Genes annotated directly (2):
- Got1 (Glutamate oxaloacetate transaminase 1): involved in, IBA
- Got2 (Glutamate oxaloacetate transaminase 2): involved in, ISS
